Pappa2
Mus musculus, miEAA, miRTarBase mature

microRNAs (5):
- mmu-miR-411-5p
- mmu-miR-466d-5p
- mmu-miR-466i-5p
- mmu-miR-466k
- mmu-miR-466l-5p
